Disease: neurodevelopmental disorder with language delay and seizures
Species: Homo sapiens
Database: Alliance of Genome Resources disease annotations
Description: An autosomal recessive intellectual developmental disorder characterized by early-onset seizures and global developmental delay with intellectual disability and speech delay that has material basis in homozygous or compound heterozygous mutation in the TIAM1 gene on chromosome 21q22.
Identifier: DOID:0070444
Synonyms: NEDLDS; TIAM1-RELATED CONDITION
Parent terms: is a autosomal recessive intellectual developmental disorder; is a epilepsy; is a Language Development Disorders
Evidence codes: IAGP association of genotype and phenotype; IEA electronic annotation

Associated genes (2):
- TIAM1 (TIAM Rac1 associated GEF 1): implicated, IAGP | implicated via orthology, IEA based on sif (Dme)
- TIAM2 (TIAM Rac1 associated GEF 2): implicated via orthology, IEA based on sif (Dme)
